GO0000155 two component sensor activity
Mus musculus, miEAA, miRWalk GO mature

microRNAs (5):
mmu-miR-124-3p, mmu-miR-26a-5p, mmu-miR-297a-5p, mmu-miR-7b-5p, mmu-miR-9-5p
